Organism: Homo sapiens
Source: TransmiR v3, ChIP-seq

Level 1: binding at a predicted promoter (185):
hsa-mir-33b, hsa-mir-1302-10, hsa-mir-10396a, hsa-mir-3174, hsa-mir-3907, hsa-mir-4429, hsa-mir-4263, hsa-mir-4669, hsa-mir-9898, hsa-mir-6839, hsa-mir-548h-2, hsa-mir-6510, hsa-mir-615, hsa-mir-4530, hsa-mir-6124, hsa-mir-6860, hsa-mir-6859-1, hsa-mir-193a, hsa-mir-6833, hsa-mir-1185-1, hsa-mir-1910, hsa-mir-548f-2, hsa-mir-4728, hsa-mir-4800, hsa-mir-422a,
hsa-mir-3196, hsa-mir-27b, hsa-mir-4257, hsa-mir-4484, hsa-mir-4441, hsa-mir-7160, hsa-mir-4440, hsa-mir-9986, hsa-mir-4315-2, hsa-mir-3679, hsa-mir-144, hsa-mir-4508, hsa-mir-6777, hsa-mir-198, hsa-mir-6753, hsa-mir-5093, hsa-mir-7851, hsa-mir-3658, hsa-mir-4521, hsa-mir-1185-2, hsa-mir-5194, hsa-mir-6073, hsa-mir-4732, hsa-mir-6741, hsa-mir-1296,
hsa-mir-4519, hsa-mir-544a, hsa-mir-29a, hsa-mir-4420, hsa-mir-6895, hsa-mir-5700, hsa-mir-4515, hsa-mir-10a, hsa-mir-539, hsa-mir-1301, hsa-mir-6883, hsa-mir-1302-4, hsa-mir-6516, hsa-mir-4640, hsa-mir-4999, hsa-mir-12128, hsa-mir-1908, hsa-mir-6529, hsa-mir-23b, hsa-mir-381, hsa-mir-5197, hsa-mir-6827, hsa-mir-5699, hsa-mir-548e, hsa-mir-6730,
hsa-mir-4793, hsa-mir-12117, hsa-mir-548c, hsa-mir-4505, hsa-mir-612, hsa-mir-6716, hsa-mir-1289-1, hsa-mir-12136, hsa-mir-4317, hsa-mir-2355, hsa-mir-8089, hsa-mir-3666, hsa-mir-1304, hsa-mir-582, hsa-mir-10399, hsa-mir-5006, hsa-mir-613, hsa-mir-3650, hsa-mir-5690, hsa-mir-6894, hsa-mir-451a, hsa-mir-4323, hsa-mir-3928, hsa-mir-6505, hsa-mir-3170,
hsa-mir-4706, hsa-mir-3605, hsa-mir-3155a, hsa-mir-2467, hsa-mir-3152, hsa-mir-4285, hsa-mir-8075, hsa-mir-6081, hsa-mir-3915, hsa-mir-634, hsa-mir-4696, hsa-mir-1258, hsa-mir-586, hsa-mir-1294, hsa-mir-466, hsa-mir-30e, hsa-mir-4757, hsa-mir-6504, hsa-mir-4685, hsa-mir-24-1, hsa-mir-4496, hsa-mir-4520-2, hsa-mir-122b, hsa-mir-548v, hsa-mir-6863,
hsa-mir-133a-1, hsa-mir-3188, hsa-mir-5004, hsa-mir-3648-2, hsa-mir-9851, hsa-mir-4432, hsa-mir-5188, hsa-mir-4803, hsa-mir-4663, hsa-mir-3134, hsa-mir-548s, hsa-mir-7-3, hsa-mir-135b, hsa-mir-6813, hsa-mir-191, hsa-mir-4296, hsa-mir-425, hsa-mir-7854, hsa-mir-5586, hsa-mir-492, hsa-mir-1284, hsa-mir-889, hsa-mir-4315-1, hsa-mir-326, hsa-mir-1538,
hsa-mir-7845, hsa-mir-4288, hsa-mir-629, hsa-mir-11401, hsa-mir-6859-2, hsa-mir-3160-1, hsa-mir-6090, hsa-mir-6861, hsa-mir-342, hsa-mir-6721, hsa-mir-548f-5, hsa-mir-655, hsa-mir-30c-1, hsa-mir-29b-1, hsa-mir-4686, hsa-mir-5087, hsa-mir-3674, hsa-mir-640, hsa-mir-1-2, hsa-mir-663a, hsa-mir-3132, hsa-mir-3649, hsa-mir-6760, hsa-mir-4645, hsa-mir-4503,
hsa-mir-4502, hsa-mir-4469, hsa-mir-4794, hsa-mir-6126, hsa-mir-6132, hsa-mir-6513, hsa-mir-1244-1, hsa-mir-4660, hsa-mir-487b, hsa-mir-1302-3

Level 2: binding at a promoter supported by high-throughput data (61):
hsa-mir-617 hsa-mir-1288 hsa-mir-6847 hsa-mir-194-1 hsa-mir-4756 hsa-mir-1914 hsa-mir-6806 hsa-mir-7973-2 hsa-mir-1236 hsa-mir-4748 hsa-mir-1302-5 hsa-mir-618 hsa-mir-6838 hsa-mir-5001 hsa-mir-3176 hsa-mir-98 hsa-mir-600 hsa-mir-4295 hsa-mir-3145 hsa-mir-632 hsa-mir-5009 hsa-mir-4457 hsa-mir-942 hsa-mir-3121 hsa-mir-647
hsa-mir-581 hsa-mir-6793 hsa-mir-4738 hsa-mir-4782 hsa-mir-7157 hsa-mir-583 hsa-mir-6797 hsa-mir-638 hsa-mir-3656 hsa-mir-6851 hsa-mir-548aw hsa-mir-1825 hsa-mir-7853 hsa-mir-5587 hsa-mir-5094 hsa-mir-5697 hsa-mir-3177 hsa-let-7f-2 hsa-mir-4727 hsa-mir-4721 hsa-mir-6859-3 hsa-mir-215 hsa-mir-2278 hsa-mir-1278 hsa-mir-6877
hsa-mir-4642 hsa-mir-4461 hsa-mir-6878 hsa-mir-4765 hsa-mir-7107 hsa-mir-4506 hsa-mir-4459 hsa-mir-6866 hsa-mir-21 hsa-mir-3173 hsa-mir-4485

Transcription factor: NCOA1 (nuclear receptor coactivator 1)
